XKRX (Homo sapiens): relations recorded in curated interaction databases

XKRX interacts with ABRAXAS2 (IntAct/BioGRID) [PMID 28514442]; CD320 (BioGRID) [PMID 33961781]; FAM234A (IntAct/BioGRID) [PMID 28514442, 33961781]; FAM234B (IntAct/BioGRID) [PMID 28514442, 33961781]; FLVCR1 (IntAct/BioGRID) [PMID 28514442, 33961781]; MYC (IntAct) [PMID 21150319]; SPRTN (IntAct/BioGRID) [PMID 28514442, 33961781]; TRAFD1 (IntAct/BioGRID) [PMID 28514442, 33961781]; UBXN7 (IntAct/BioGRID) [PMID 28514442]; VPS13A (IntAct/BioGRID) [PMID 28514442, 33961781].